Organism: Homo sapiens
Source: DIANA-TarBase v9

Targets supported by CLASH (1):
MED13

Targets supported by HITS-CLIP (103):
- ABHD13 (abhydrolase domain containing 13)
- AGAP1 (ArfGAP with GTPase domain, ankyrin repeat and PH domain 1)
- ANKRD42 (ankyrin repeat domain 42)
- ANLN (anillin, actin binding protein)
- APPL2 (adaptor protein, phosphotyrosine interacting with PH domain and leucine zipper 2)
- APTX (aprataxin)
- ARFGEF2 (ARF guanine nucleotide exchange factor 2)
- ATP6V0E1 (ATPase H+ transporting V0 subunit e1)
- BPGM (bisphosphoglycerate mutase)
- C14orf132 (chromosome 14 open reading frame 132)
- CDH20 (cadherin 20)
- CELF1 (CUGBP Elav-like family member 1)
- CELSR2 (cadherin EGF LAG seven-pass G-type receptor 2)
- CKMT1A (creatine kinase, mitochondrial 1A)
- CKMT1B (creatine kinase, mitochondrial 1B)
- CNTN1 (contactin 1)
- COL1A1 (collagen type I alpha 1 chain)
- CPSF7 (cleavage and polyadenylation specific factor 7)
- CUL2 (cullin 2)
- DGLUCY (D-glutamate cyclase)
- DNAJC13 (DnaJ heat shock protein family (Hsp40) member C13)
- DNMT1 (DNA methyltransferase 1)
- DNMT3A (DNA methyltransferase 3 alpha)
- DPYSL5 (dihydropyrimidinase like 5)
- DSTYK (dual serine/threonine and tyrosine protein kinase)
- EDC4 (enhancer of mRNA decapping 4)
- EIF2B3 (eukaryotic translation initiation factor 2B subunit gamma)
- EIF2S1 (eukaryotic translation initiation factor 2 subunit alpha)
- ELL2 (elongation factor for RNA polymerase II 2)
- ENSG00000248751
- ENSG00000285943
- ENTPD6 (ectonucleoside triphosphate diphosphohydrolase 6)
- EPHA7 (EPH receptor A7)
- FAM149B1 (family with sequence similarity 149 member B1)
- FBXL5 (F-box and leucine rich repeat protein 5)
- FBXW11 (F-box and WD repeat domain containing 11)
- FLNC (filamin C)
- FOXC1 (forkhead box C1)
- GIT1 (GIT ArfGAP 1)
- GRN (granulin precursor)
- HDAC4 (histone deacetylase 4)
- HPS5 (HPS5 biogenesis of lysosomal organelles complex 2 subunit 2)
- IFT46 (intraflagellar transport 46)
- IQGAP1 (IQ motif containing GTPase activating protein 1)
- IQSEC1 (IQ motif and Sec7 domain ArfGEF 1)
- KLHL22 (kelch like family member 22)
- KLHL26 (kelch like family member 26)
- LRP6 (LDL receptor related protein 6)
- MATR3 (matrin 3)
- MED16 (mediator complex subunit 16)
- MEF2C (myocyte enhancer factor 2C)
- MEF2D (myocyte enhancer factor 2D)
- MGAT2 (alpha-1,6-mannosyl-glycoprotein 2-beta-N-acetylglucosaminyltransferase)
- MYADML2 (myeloid associated differentiation marker like 2)
- NIT1 (nitrilase 1)
- NUCKS1 (nuclear casein kinase and cyclin dependent kinase substrate 1)
- OBSL1 (obscurin like cytoskeletal adaptor 1)
- ORMDL3 (ORMDL sphingolipid biosynthesis regulator 3)
- PAPSS2 (3'-phosphoadenosine 5'-phosphosulfate synthase 2)
- PCNX1 (pecanex 1)
- PMPCB (peptidase, mitochondrial processing subunit beta)
- POM121C (POM121 transmembrane nucleoporin C)
- PPM1A (protein phosphatase, Mg2+/Mn2+ dependent 1A)
- PPM1E (protein phosphatase, Mg2+/Mn2+ dependent 1E)
- PPP1CB (protein phosphatase 1 catalytic subunit beta)
- PREX1 (phosphatidylinositol-3,4,5-trisphosphate dependent Rac exchange factor 1)
- PRICKLE2 (prickle planar cell polarity protein 2)
- PRRT1 (proline rich transmembrane protein 1)
- PSMD2 (proteasome 26S subunit ubiquitin receptor, non-ATPase 2)
- PSME1 (proteasome activator subunit 1)
- PTGS2 (prostaglandin-endoperoxide synthase 2)
- PTPN1 (protein tyrosine phosphatase non-receptor type 1)
- PURA (purine rich element binding protein A)
- RAB12 (RAB12, member RAS oncogene family)
- RAB6B (RAB6B, member RAS oncogene family)
- RAD51D (RAD51 paralog D)
- RBM6 (RNA binding motif protein 6)
- RFX7 (regulatory factor X7)
- RMND1 (required for meiotic nuclear division 1 homolog)
- RNF146 (ring finger protein 146)
- RTCA (RNA 3'-terminal phosphate cyclase)
- SAFB2 (scaffold attachment factor B2)
- SCN3A (sodium voltage-gated channel alpha subunit 3)
- SLC43A2 (solute carrier family 43 member 2)
- SMOC2 (SPARC related modular calcium binding 2)
- SRF (serum response factor)
- SRGAP3 (SLIT-ROBO Rho GTPase activating protein 3)
- SSBP2 (single stranded DNA binding protein 2)
- STK39 (serine/threonine kinase 39)
- SUGP1 (SURP and G-patch domain containing 1)
- SYNPR (synaptoporin)
- TBC1D10A (TBC1 domain family member 10A)
- TEF (TEF transcription factor, PAR bZIP family member)
- TSPAN14 (tetraspanin 14)
- TUB (TUB bipartite transcription factor)
- UBR7 (ubiquitin protein ligase E3 component n-recognin 7)
- VMP1 (vacuole membrane protein 1)
- VWF (von Willebrand factor)
- WSB1 (WD repeat and SOCS box containing 1)
- ZNF649 (zinc finger protein 649)
- ZNF697 (zinc finger protein 697)
- ZNF711 (ZFX family zinc finger ZNF711)
- ZZEF1 (zinc finger ZZ-type and EF-hand domain containing 1)

Targets supported by HITS-CLIP, PAR-CLIP (17):
RBM5, TUFM, DCTN5, MED24, ATXN7L3, BAIAP2, RNF123, ATP2A2, RACK1, NFATC3, CLASP2, CLTC, KAT5, MFN2, BYSL, SLC3A2, DYNC1H1

Targets supported by HITS-CLIP, PAR-CLIP, qCLASH (1):
- EEF2 (eukaryotic translation elongation factor 2)

Targets supported by HITS-CLIP, qCLASH (4):
- FN1 (fibronectin 1)
- IDE (insulin degrading enzyme)
- MAP1B (microtubule associated protein 1B)
- TMEM178B (transmembrane protein 178B)

Targets supported by Luciferase Reporter Assay (1):
- EP300 (EP300 lysine acetyltransferase)

Targets supported by Luciferase Reporter Assay, PAR-CLIP (1):
RAC1

Targets supported by Luciferase Reporter Assay, qCLASH (1):
- EGFR (epidermal growth factor receptor)

Targets supported by PAR-CLIP (436):
AATF, ABCC10, ABR, ACTA2, ACTB, ACTG1, ADAM9, ADAP1, ADGRB2, ADGRL1, ADIPOR2, AGO1, AGRN, AHNAK, AHSA1, AKAP12, AKT1, ALDH3A2, ANKRD11, ANXA5, AP2B1, APEX2, APLP1, ARAF, ARHGEF4,
ARID1A, ASH1L, ASPH, ATF4, ATP6V1B2, AURKB, AXL, B4GALNT1, BAG6, BCL9L, BIVM-ERCC5, BLTP2, BLVRB, BMP2, BOP1, BRMS1, BRPF3, BTBD10, BTBD7, CAB39, CALR, CANX, CAPN7, CCN1, CCND1,
CCT5, CD2BP2, CDC25A, CDC25B, CDC42BPA, CFL2, CHMP4B, CHPF, CHTF8, CHTOP, CLASRP, CLK4, CLUH, COL6A2, COPE, COPS3, CPNE1, CPOX, CRTAP, CSDE1, CSNK1D, CSNK2A1, CTNNA1, CTTNBP2NL, CUX1,
DAP3, DCTN1, DDOST, DDR1, DDX23, DDX27, DEDD, DGCR8, DHX38, DIDO1, DLG5, DNAJC21, DOCK7, DPP9, DSP, DVL1, EHD1, EHMT2, EIF3A, EIF3M, EIF4G1, ELP1, EMC1, EMC10, ENSA,
ENSG00000284292, ENSG00000285304, EPC1, EPCAM, EPHA6, EPHB4, ERC1, ERLIN1, ESYT1, ETS1, EXOC7, FAF2, FAM120A, FAM171A1, FASN, FBXO32, FBXW7, FGFRL1, FIP1L1, FOXD1, FOXK1, FTH1, FTSJ1, FURIN, FUT8,
FZR1, G3BP1, GAPDH, GMPPB, GNAS, GOLGB1, GRAMD1B, GRIN2D, GRK2, GSPT1, GTPBP4, GYS1, H1-4, H2BC26, H4C5, HCFC1, HDLBP, HECTD4, HMG20A, HMGA1, HMGA2, HNRNPAB, HNRNPH1, HNRNPH3, HNRNPK,
HNRNPM, HNRNPU, HOXA5, HSF1, HSP90B1, HSPA5, HSPA8, HTRA2, HTT, IGF2BP3, INTS1, IRAK1, IRS1, ITGB1, ITGB4, ITGB5, ITPK1, ITPKB, JADE2, JMJD6, JUP, KANSL1, KAT6B, KDM4B, KIAA1549L,
KLC1, KLC2, KLF5, KLHL36, KMT2A, KMT2B, KMT2D, KRT7, KTN1, LAMC2, LAMP1, LASP1, LATS2, LCOR, LIX1L, LMNA, LMNB1, LMNB2, LOC112694756, LRP1, LRP12, LRP2, LRRC41, LSM3, LTBP4,
LYN, MAML1, MAST2, MBTPS1, MCM2, MCM5, MCM7, MED13L, MED15, MEF2A, MET, MICAL3, MKNK2, MLF2, MMP14, MPRIP, MRPL37, MRPL44, MRPL54, MT-ND6, MTCH1, MTCL2, MUC1, MYC, MYH10,
MYH9, MYO18A, NAB2, NACC1, NAP1L1, NAPRT, NCBP2AS2, NECTIN1, NELFE, NEURL4, NFE2L1, NFRKB, NIP7, NMT1, NPC1, NRP1, NSMF, NT5DC2, NTSR1, NUMA1, NUP188, NUP210, NUP85, NUP88, OAS3,
OAZ1, OSBP, PABPC1, PABPC3, PACSIN3, PAN2, PBX2, PCBP1, PCNA, PCNX3, PDIA6, PDLIM5, PHF12, PHF20, PIAS4, PIDD1, PIEZO1, PIM3, PJA1, PLAA, PLEC, PLEKHM1, PLK1, PLXNB2, POLA1,
POLK, POLR1F, POLR2A, PPM1F, PPP1CC, PPP1R15A, PPP1R18, PPP1R9B, PPP2R5D, PPP4R1, PRKD2, PRKDC, PRPF8, PRR12, PRRC2A, PRRC2C, PSAP, PTCD1, PTDSS1, PTPRS, PTPRU, PUM2, PYGB, PYROXD1, QSER1,
RAB1B, RAF1, RBCK1, RBM12, RBM15, REST, RHPN2, RMND5A, RNF26, RPL23, RPL30, RPL31, RPL8, RPN2, RPRD1A, RPS6KB2, RTN4, RUSC2, S100A11, SACK1H, SAFB, SCD, SCRIB, SCRN1, SDC4,
SEMA6B, SERPINH1, SETD1A, SETD7, SF3B2, SFMBT1, SFN, SHANK2, SHANK3, SHKBP1, SLC10A4, SLC20A2, SLC25A6, SLC35E1, SLC37A3, SLC38A1, SLC39A14, SLC50A1, SLC5A5, SLC6A8, SLC7A5, SLTM, SMARCB1, SMARCD2, SMC3,
SNRNP200, SNX13, SNX27, SNX9, SORL1, SOX11, SP4, SPATA2, SPOPL, SPRED1, SPTBN1, SRCAP, SREBF1, SRP68, SRSF1, STEAP3, STIM1, STIP1, STK35, STX16, SUPT6H, TACO1, TAF3, TATDN2, TCF3,
TFIP11, TGFBI, THRA, TIMELESS, TJP2, TLE3, TLN1, TMCO6, TMED2, TMEM184B, TMEM205, TMEM259, TMEM39B, TNFRSF10A, TNFRSF1A, TNK2, TNPO3, TNRC6C, TPGS2, TPM4, TRAM2, TRIOBP, TRPM4, TSC22D2, TSPYL2,
TUT1, U2AF2, UBA1, UBAC1, UBE2D1, UBE2K, UBE2N, UBXN1, UPF1, USP46, VARS1, VCPIP1, VDR, WDR1, WDR13, WDR6, WDR82, WIPF1, WRAP53, XPO7, YTHDF1, YWHAZ, ZBTB10, ZC3H18, ZC3HAV1L,
ZCCHC2, ZFR, ZNF207, ZNF226, ZNF24, ZNF398, ZNF503, ZNF592, ZNF622, ZNF721, ZSWIM8

Targets supported by PAR-CLIP, RNA-Seq (2):
NDRG1, TIAM2

Targets supported by PAR-CLIP, qCLASH (13):
- TNRC18 (trinucleotide repeat containing 18)
- TRIM44 (TRIM family member 44)
- TUBGCP4 (tubulin gamma complex component 4)
- SEPTIN9 (septin 9)
- MOB1A (MOB kinase activator 1A)
- FOSL2 (FOS like 2, AP-1 transcription factor subunit)
- TRIM28 (tripartite motif containing 28)
- COPA (coat protein complex I subunit alpha)
- SNF8 (SNF8 subunit of ESCRT-II)
- DAZAP1 (DAZ associated protein 1)
- ANKRD52 (ankyrin repeat domain 52)
- PKN1 (protein kinase N1)
- FLNA (filamin A)

Targets supported by RNA-Seq (21):
LMLN TP73 KBTBD11-OT1 MARCOL RPL36A-HNRNPH2 OMD RIPOR1 IGFBP3 CA9 NLGN2 MN1 RUNX2 GPR82 NPIPB12 HOXC13 NFIC PTPN23 CATSPER2 NPAS2 COXFA4L2 ATN1

Targets supported by qCLASH (141):
TBC1D2B, SLC20A1, UGCG, ENGASE, SRI, BLTP3A, CCDC80, NUP153, KDM2A, RRP15, DKK3, PITRM1, NOTCH2NLC, YAP1, PRKAG2, RPS2, EIF3CL, CCT6A, SNX17, DDX5, CNEP1R1, MAGOHB, ZNF43, FBXO22, SLC15A2,
GOSR1, RPS3, UBA2, ULK1, MMS19, TNKS, BCL2, AKR1B1, ASPNAT, TUBA1B, FSTL3, DENND11, USP40, SLC35F5, UCK2, WDR11, PPME1, ATP5MC3, MZT2B, PTPA, NPEPPS, GCN1, DHTKD1, MCM3, SNAI1,
EXOSC6, CRIM1, TDP2, RGPD5, MLLT1, YBX3, RCC2, KIF5B, TMEM256-PLSCR3, H4C3, NRG3, DHX15, HEG1, PANK3, NHS, ANKRD13C, FMC1-LUC7L2, CTC1, TMEM245, HIC1, LMBR1L, DUSP6, MRFAP1, PDXK, RPS6,
IRS2, TMEM33, GNAI3, ELL, QARS1, IGFN1, SLC2A4RG, RHOBTB3, MZT2A, REEP3, ATP5F1B, PCNP, DCBLD2, FTL, NR1D2, WDR26, GPC1, MKRN2, NDUFB11, ALYREF, FGF2, EIF2AK1, NKX2-3, STRN3, INTS15,
METTL24, GFPT1, COPB2, DDX21, RNF213, TM2D2, EARS2, APH1A, KCMF1, HMGB2, PLK2, TRIO, VAT1L, SET, LURAP1L, GNL2, FEM1B, GLG1, ACTN4, SSH1, BAZ1B, GPR161, CENPP, RAP2B, MORC3,
RETREG2, PICALM, MAP3K9, ATRAID, HIPK2, USP22, ENSG00000268400, INTS14, ARPC4, EIF4A2, PDCD7, MEX3D, SLC25A13, METAP2, TGS1, QSOX1

microRNA: hsa-miR-574-3p
